# L3

Organism: Caenorhabditis elegans
Source: WormBase development annotations
Further genes annotated only to more specific terms: 1713

The third stage larva of nematodes.

Genes expressed at this stage (1):
- tat-3 (Phospholipid-transporting ATPase): WBPaper00032240

Identifier: WBls:0000108
Synonyms: L3 larva nematode
Parent terms: is a occurrent; is a nematode larval stage
Child terms with annotated genes: L3 larva Ce (1713)
